Organism: Homo sapiens
Source: Harmonizome dataset PFOCR Pathway Figure Associations 2024
Set type: pathway
Association: protein-pathway associations extracted from figures in published literature
Measurement: association by literature curation

Genes (11):
AIM2, CGAS, IFI16, IRF3, IRF7, MAVS, MYD88, TLR2, TLR3, TLR7, TLR9

Set: PMC11354572__F1
Serum TLR2 and TLR9 in Prostate Cancer Patients in Relation to EBV Status (Pathway Figure Optical Character Recognition, )
Study: PMC11354572
Link: https://pfocr.wikipathways.org/figures/PMC11354572__F1.html
